ABprapap
Caenorhabditis elegans, Alliance of Genome Resources curated wild-type expression

embryonic cell

Identifier: WBbt:0006678
Parent terms: is a embryonic cell

Genes expressed here (4):
- elt-6 (Transcription factor elt-6): (Nematoda Life Stage, in situ reporter) PMID:11532911
- hlh-2 (Helix-loop-helix protein hlh-2): (Nematoda Life Stage, immunohistochemistry) PMID:9187144
- ten-1 (EGF-like domain-containing protein;Teneurin-1;Tox-GHH domain-containing protein): (Nematoda Life Stage, in situ reporter) PMID:15936327
- egl-18 (Putative transcription factor egl-18): (Nematoda Life Stage, in situ reporter) PMID:11532911
